Organism: Homo sapiens
Source: LncTarD

Positively regulated targets (1):
- STAT1 (signal transducer and activator of transcription 1): Nasopharynx carcinoma, ubiquitination, cell proliferation(+);cell invasion(+);cell migration(+);JAK/STAT signaling pathway(+);apoptosis process(-); PMID 32831137

Negatively regulated targets (1):
- SOCS1 (suppressor of cytokine signaling 1): Nasopharynx carcinoma, interact with protein, cell proliferation(+);cell invasion(+);cell migration(+);JAK/STAT signaling pathway(+);apoptosis process(-); PMID 32831137

Regulator (lncRNA or gene): MIR924HG (MIR924 host gene)
